Organism: Xenopus laevis
Source: Alliance of Genome Resources disease annotations
Evidence codes: IEA electronic annotation

Associated genes (2):
- tnrc6b.L (trinucleotide repeat containing 6B L homeolog): implicated via orthology, IEA based on TNRC6B (Hsa)
- tnrc6b.S (trinucleotide repeat containing 6B S homeolog): implicated via orthology, IEA based on TNRC6B (Hsa)

Disease: subserous uterine fibroid
An uterine fibroid that is located adjacent to the outside of the uterus.
Identifier: DOID:13560
Synonyms: subserous leiomyoma of uterus
Parent terms: is a uterine fibroid
